# lysosomal transport

Organism: Caenorhabditis elegans
Source: Gene Ontology annotations
Aspect: biological process
Evidence codes: IBA biological aspect of ancestor; IMP mutant phenotype

The directed movement of substances into, out of or within a lysosome.

Genes annotated directly (3):
- haf-4 (ABC-type antigen peptide transporter): involved in, IMP PMID:19403699
- haf-9 (ABC-type antigen peptide transporter): involved in, IMP PMID:19403699
- vps-52 (Vacuolar protein sorting-associated protein 52 homolog): involved in, IBA

Further genes annotated to more specific terms (14):
- apd-3 (AP-3 complex subunit delta;AP-3 complex subunit delta domain-containing protein)
- arl-8 (ADP-ribosylation factor-like protein 8B)
- cln-3.1 (Battenin)
- cln-3.2 (Battenin)
- ctns-1 (Cystinosin homolog)
- mvb-12 (Multivesicular body subunit 12A)
- rab-7 (Ras-related protein Rab-7a)
- ril-2 (RNAi-Induced Longevity)
- sand-1 (Vacuolar fusion protein MON1 homolog)
- snpn-1 (SNAPIN protein homolog)
- stam-1 (Signal transducing adapter molecule 1)
- tsg-101 (Tumor susceptibility gene 101 protein)
- vps-18 (Vacuolar protein sorting-associated protein 18 homolog)
- ZK632.12 (uncharacterized protein)

Identifier: GO:0007041
Parent terms: is a vacuolar transport
Child terms with annotated genes: endosome to lysosome transport (9); Golgi to lysosome transport (3); transmembrane transport from lysosomal lumen to cytosol (1); late endosome to lysosome transport (2)
